Organism: Saccharomyces cerevisiae
Source: YeastEnrichr library GO Biological Process 2018
Set type: genes annotated to a Gene Ontology biological process

Genes (9):
- GTR2 (Gtr2p)
- ASI2 (Asi2p)
- ASI3 (putative ubiquitin-protein ligase ASI3)
- SSY5 (Ssy5p)
- KOG1 (ubiquitin-binding TORC1 subunit KOG1)
- PTR3 (Ptr3p)
- ASI1 (putative ubiquitin-protein ligase ASI1)
- SSY1 (Ssy1p)
- GTR1 (Rag GTPase GTR1)

Gene list: response to amino acid (GO:0043200)
